Pathway: Glycolysis
Species: Homo sapiens
Database: SMPDB, Enrichment Map gene sets
Identifier: SMP0087391

Genes (13):
- Pgi
- Hex-T
- Pfk
- Aldo
- PGAM2 (phosphoglycerate mutase 2)
- Eno
- CG15400
- TPI1 (triosephosphate isomerase 1)
- Galm2
- Gapdh1
- PGAM1 (phosphoglycerate mutase 1)
- PHKA2 (phosphorylase kinase regulatory subunit alpha 2)
- SLC2A1 (solute carrier family 2 member 1)
